Organism: Homo sapiens
Source: LncTarD

Positively regulated targets (2):
- HOXA10 (homeobox A10): Lung adenocarcinoma, ceRNA(miR-144), cell invasion(+);cell migration(+);cell proliferation(+);apoptosis process(-); PMID 31381886
- CHEK1 (checkpoint kinase 1): Malignant glioma, ceRNA(miR-508), cell proliferation(+);cell migration(+);cell invasion(+);epithelial to mesenchymal transition(+);apoptosis process(-); PMID 33037684

Regulator (lncRNA or gene): LINC00466 (long independently transcribed non-coding RNA 466)
